# Spermine

Organism: Homo sapiens
Source: Harmonizome dataset DrugBank Drug Targets
Set type: drug
Association: protein-drug associations by manual literature curation
Measurement: association by literature curation

A polyazaalkane that is tetradecane in which the carbons at positions 1, 5, 10 and 14 are replaced by nitrogens. Spermine has broad actions on cellular metabolism. (Chemical Entities of Biological Interest Ontology, CHEBI_15746)

Genes (8):
- ODC1 (ornithine decarboxylase 1)
- SAT1 (spermidine/spermine N1-acetyltransferase 1)
- SAT2 (spermidine/spermine N1-acetyltransferase family member 2)
- SLC22A1 (solute carrier family 22 member 1)
- SLC22A4 (solute carrier family 22 member 4)
- SMOX (spermine oxidase)
- SMS (spermine synthase)
- XDH (xanthine dehydrogenase)

Link: http://www.drugbank.ca/drugs/DB00127
